Organism: Mus musculus
Source: miEAA, miRTarBase mature

microRNAs (4):
mmu-miR-705, mmu-miR-7a-5p, mmu-miR-5129-5p, mmu-miR-7b-5p

microRNA set: Hdac7
